G1/S transition of mitotic cell cycle
Xenopus laevis, Gene Ontology annotations

The mitotic cell cycle transition by which a cell in G1 commits to S phase. The process begins with the build up of G1 cyclin-dependent kinase (G1 CDK), resulting in the activation of transcription of G1 cyclins. The process ends with the positive feedback of the G1 cyclins on the G1 CDK which commits the cell to S phase, in which DNA replication is initiated.

Identifier: GO:0000082
Parent terms: is a mitotic cell cycle phase transition; is a cell cycle G1/S phase transition
Aspect: biological process
Evidence codes: IEA electronic annotation; ISS sequence or structural similarity

Genes annotated directly (2):
- ccnd1.L (cyclin D1 L homeolog): acts upstream of or within, ISS
- skp2.L (S-phase kinase-associated protein 2, E3 ubiquitin protein ligase L homeolog): acts upstream of or within, IEA
